# aqp4

Organism: Homo sapiens
Source: Harmonizome dataset GeneRIF Biological Term Annotations
Set type: biological term
Association: gene-biological term associations from literature-supported statements describing functions of genes
Measurement: association by literature curation

aquaporin 4. This gene encodes a member of the aquaporin family of intrinsic membrane proteins that function as water-selective channels in the plasma membranes of many cells. The encoded protein is the predominant aquaporin found in brain. Two alternatively spliced transcript variants encoding distinct isoforms have been found for this gene. [provided by RefSeq, Jul 2008] (NCBI Entrez Gene Database, 361)

Genes (14):
- VEGFA (vascular endothelial growth factor A)
- AQP1 (aquaporin 1 (Colton blood group))
- MIR203A (microRNA 203a)
- SOD1 (superoxide dismutase 1)
- AQP4 (aquaporin 4)
- DYSF (dysferlin)
- AQP3 (aquaporin 3 (Gill blood group))
- TH (tyrosine hydroxylase)
- AQP6 (aquaporin 6)
- MOG (myelin oligodendrocyte glycoprotein)
- MMP9 (matrix metallopeptidase 9)
- RHAG (Rh associated glycoprotein)
- MIR130A (microRNA 130a)
- KCNJ10 (potassium inwardly rectifying channel subfamily J member 10)
